GO term: macrophage derived foam cell differentiation
Species: Rattus norvegicus
Database: Gene Ontology annotations
Description: The process in which a monocyte acquires the specialized features of a foam cell. A foam cell is a type of cell containing lipids in small vacuoles and typically seen in atherosclerotic lesions, as well as other conditions.
Identifier: GO:0010742
Parent terms: is a foam cell differentiation
Aspect: biological process
Evidence codes: ISO sequence orthology

Genes annotated directly (3):
- Selenok (selenoprotein K): acts upstream of or within, ISO
- Soat1 (sterol O-acyltransferase 1): involved in, ISO
- Wnt5a (Wnt family member 5A): involved in, ISO
